Medullary Fibroblast, kidney
Homo sapiens, Human Reference Atlas ASCT+B tables

Located in: Interstitium
Organ: kidney
References: https://doi.org/10.1101/2021.07.28.454201

Gene markers (6):
- CLMP (CXADR like cell adhesion molecule)
- DCN (decorin)
- KCNK2 (potassium two pore domain channel subfamily K member 2)
- NCAM1 (neural cell adhesion molecule 1)
- SYT1 (synaptotagmin 1)
- TNC (tenascin C)

Protein markers (1):
COL4A1
